# glycogen storage disease type VI pathway

Organism: Rattus norvegicus
Source: Rat Genome Database Pathway Ontology annotations
Evidence codes: ISO sequence orthology

A type of glycogen storage disease pathway involving the liver phosphorylase.

Genes annotated directly: ISO from SMPDB (15):
- Si (sucrase-isomaltase)
- Mgam2 (maltase-glucoamylase 2)
- Agl (amylo-alpha-1,6-glucosidase and 4-alpha-glucanotransferase)
- Ugp2 (UDP-glucose pyrophosphorylase 2)
- Pgm1 (phosphoglucomutase 1)
- Gbe1 (1,4-alpha-glucan branching enzyme 1)
- Pgm2l1 (phosphoglucomutase 2-like 1)
- Gck (glucokinase)
- Ugdh (UDP-glucose 6-dehydrogenase)
- Hk2 (hexokinase 2)
- Gusb (glucuronidase, beta)
- Mgam (maltase-glucoamylase)
- Gys2 (glycogen synthase 2)
- Pygl (glycogen phosphorylase L)
- Gpi (glucose-6-phosphate isomerase)

Identifier: PW:0001996
Synonyms: glycogen storage disease pathway, type VI; hepatic glycogen phosphorylase deficiency pathway; hepatophosphorylase deficiency glycogenosis pathway
Parent terms: is a glycogen storage disease pathway
